Organism: Rattus norvegicus
Source: Gene Ontology annotations
Aspect: biological process
Evidence codes: IBA biological aspect of ancestor; IEA electronic annotation; IEP expression pattern; IMP mutant phenotype; ISO sequence orthology

Genes annotated directly (6):
- Abcc5 (ATP binding cassette subfamily C member 5): acts upstream of or within positive effect, ISO | involved in, ISO
- Ccnd3 (cyclin D3): involved in, IMP PMID:19276076
- Has1: acts upstream of or within, ISO | involved in, IEA; ISO
- Has2: involved in, IEP (occurs in renal cortex interstitium) PMID:19635555; IBA; IEA; ISO
- Has3: acts upstream of or within, ISO | involved in, IBA; IEA; ISO
- Il1b (interleukin 1 beta): involved in, ISO

GO term: hyaluronan biosynthetic process
The chemical reactions and pathways resulting in the formation of hyaluronan, the naturally occurring anionic form of hyaluronic acid. Hyaluronan is a type of non-sulfated glycosaminoglycan composed of the repeating disaccharide unit beta(1,4)-D-glucuronic acid-beta(1,3)-N-acetyl-D-glucosamine.
Identifier: GO:0030213
Synonyms: hyaluronan anabolism; hyaluronan biosynthesis; hyaluronan formation; hyaluronan synthesis
Parent terms: is a glycosaminoglycan biosynthetic process; is a hyaluronan metabolic process
